# sox12

Organism: Homo sapiens
Source: Harmonizome dataset GeneRIF Biological Term Annotations
Set type: biological term
Association: gene-biological term associations from literature-supported statements describing functions of genes
Measurement: association by literature curation

SRY (sex determining region Y)-box 12. Members of the SOX family of transcription factors are characterized by the presence of a DNA-binding high mobility group (HMG) domain, homologous to the HMG box of sex-determining region Y (SRY). Forming a subgroup of the HMG domain superfamily, SOX proteins have been implicated in cell fate decisions in a diverse range of developmental processes. SOX transcription factors have diverse tissue-specific expression patterns during early development and have been proposed to act as target-specific transcription factors and/or as chromatin structure regulatory elements. The protein encoded by this gene was identified as a SOX family member based on conserved domains, and its expression in various tissues suggests a role in both differentiation and maintenance of several cell types. [provided by RefSeq, Jan 2013] (NCBI Entrez Gene Database, 6666)

Genes (3):
- NRSN2 (neurensin 2)
- SOX12 (SRY-box transcription factor 12)
- TMED3 (transmembrane p24 trafficking protein 3)
